microRNA: mmu-miR-450a-1-3p
Species: Mus musculus
Database: DIANA-TarBase v9

Targets supported by HITS-CLIP (1):
- Bloc1s4 (biogenesis of lysosomal organelles complex-1, subunit 4, cappuccino)
